Organism: Mus musculus
Source: DoRothEA, low-confidence levels D and E
Confidence scale: A (highest, curated) to E (lowest, predicted from motifs or co-expression)

Confidence E, negative mode of regulation (1):
Ccna2

Confidence E, positive mode of regulation (780):
1700102P08Rik, 1810009A15Rik, 2310011J03Rik, 2310033P09Rik, 2310061I04Rik, 9130401M01Rik, 9430015G10Rik, 9930012K11Rik, A430005L14Rik, Aars2, Aarsd1, Abcb8, Abcc10, Abcd4, Abcf3, Abhd11, Abhd16a, Abhd17a, Acad8, Acap3, Acd, Acsf3, Actr5, Adam15, Adam9,
Adck5, Agap3, Ager, Akap8, Akap8l, Akt1, Akt2, Aldh16a1, Alkbh6, Anapc2, Ankrd13d, Ankrd54, Anks3, Antkmt, Ap2a2, Ap3d1, Ap5z1, Apba3, Arf5, Arfgap1, Arfip2, Arfrp1, Arhgap39, Arhgef1, Arhgef19,
Arl16, Arl6ip4, Armc5, Arrdc1, Arvcf, Asb6, Ascc2, Aspscr1, Atat1, Atg2a, Atg4b, Atg4d, Atp13a1, Atxn2l, Atxn7l2, Atxn7l3, Aup1, Axin1, B3gat3, B4galt7, Babam1, Baiap2l2, Banp, Bap1, Bbs5,
Bcl2l12, Bcs1l, Bicra, Bop1, Borcs8, Brat1, Brd9, Brf1, Bricd5, Bud23, C1qtnf12, C2cd2l, C8g, Cab39, Cabin1, Cactin, Cad, Camta2, Capn10, Capn15, Capza2, Card19, Cars2, Cc2d1a, Cc2d1b,
Ccar2, Ccdc116, Ccdc12, Ccdc137, Ccdc157, Ccdc17, Ccdc22, Ccdc24, Ccdc57, Ccdc61, Ccdc9, Ccer2, Cchcr1, Ccnl2, Ccno, Ccr10, Cd2bp2, Cdan1, Cdc37, Cdk10, Cdk11b, Cdk5rap1, Cdk9, Cenpt, Cep131,
Cep164, Cfap119, Cfap298, Cfap410, Cherp, Chfr, Chkb, Chmp1a, Chtf18, Ciao3, Cic, Clasrp, Clcn2, Clcn7, Clk2, Clk3, Cluh, Cnot3, Cnpy2, Cntrob, Coasy, Cog7, Commd4, Commd5, Cops7b,
Coq4, Coq8b, Cox19, Cpsf1, Cpsf4, Cramp1, Crocc, Crtc1, Crtc2, Crygs, Csnk1g2, Csnk2b, Ctbp1, Ctdsp1, Ctu2, Cul9, Cxxc1, Cyhr1, Cyth2, Dalrd3, Dazap1, Dcaf15, Dcaf4, Ddx39a, Ddx39b,
Ddx41, Ddx49, Ddx51, Ddx56, Decr2, Dgat1, Dgcr8, Dgkq, Dgkz, Dhrs11, Dhx30, Dis3l2, Dmap1, Dnajc17, Dnase1l2, Dnpep, Dock6, Dot1l, Dph1, Dph7, Dpm2, Dpp7, Dpp9, Drc4, Drg2,
Dus1l, Dus3l, Dvl1, Dvl2, Dxo, Dync1i2, E2f4, Eci1, Edc3, Edc4, Edf1, Egfl7, Egln2, Ehmt1, Eif2b4, Eif2b5, Elp4, Emc9, Eme2, Eml3, Engase, Enkd1, Entpd6, Entr1, Epn1,
Ess2, Evi5l, Ewsr1, Exoc3, Exosc10, Exosc2, Faap100, Fam193b, Fam234a, Fam3a, Fam89b, Fastk, Fbrs, Fbrsl1, Fbxl12, Fbxl15, Fbxl17, Fbxl19, Fbxl6, Fbxl8, Fbxo46, Fbxw5, Fbxw9, Fchsd1, Fcsk,
Fhip1b, Fhip2b, Fhod1, Flad1, Flii, Flywch2, Fpgs, Fzr1, Gak, Gatd1, Gba2, Gdi1, Gfer, Gga1, Gga3, Ghrl, Gigyf1, Git1, Gmeb2, Gnb1l, Gorasp1, Gpaa1, Gpc2, Gphr, Gpn2,
Gps1, Gps2, Gpsm1, Gripap1, Grk2, Gtf2h4, Gtf3c5, Gtpbp3, Gtpbp6, Guk1, Haghl, Hars1, Hars2, Haus5, Haus7, Hcn3, Hdac10, Hdac6, Hdhd3, Hdhd5, Hgs, Hid1, Hinfp, Hip1r, Hmg20b,
Hmgxb3, Hras, Hsf1, Hsf4, Hyal1, Idh3b, Idua, Ighmbp2, Ikbkg, Ilkap, Inafm1, Ino80b, Inpp5e, Ints1, Ints11, Ints15, Iqcc, Iqgap1, Isy1, Jak1, Kat8, Kcnab3, Kcnk7, Kctd13, Kif22,
Kifc2, Kifc3, Klc1, Klhdc4, Kmt2b, Kmt5a, Kmt5c, Krabd3, Kri1, Krtcap2, L3mbtl1, L3mbtl2, Lamp2, Laptm4a, Lcat, Lemd2, Leng8, Letm1, Lime1, Lin37, Lin7b, Lmf2, Lrch4, Lrfn4, Lrrc14,
Lrsam1, Lrwd1, Lsm7, LTO1, Lypla2, Lztr1, Maea, Magix, Man1b1, Man2c1, Map2k2, Map2k7, Map3k10, Map3k11, Mapk8ip3, Mapkapk5, Mapkbp1, Matcap1, Mbd1, Mbd3, Mbd6, Mcrip1, Mcrip2, Mcrs1, Med15,
Med22, Med24, Med25, Med9, Mef2b, Men1, Mettl17, Mettl26, Mettl3, Mib2, Micall2, Mier2, Miga2, Miip, Mllt1, Mms19, Mogs, Mok, Mroh1, Mrpl28, Mrpl38, Mrpl4, Mrpl55, Mrps26, Msantd2,
Msto1, Mta1, Mtg2, Mthfsd, Mus81, Mutyh, Mvd, Mxd3, Mybbp1a, Myh3, Mypop, Mzf1, Naa10, Naa60, Nadsyn1, Nat9, Naxd, Nbeal2, Ncaph2, Nckap5l, Ncln, Ndor1, Ndst2, Ndufa11, Ndufa13,
Ndufs8, Ndufv1, Neil1, Nelfa, Nelfb, Nelfcd, Neurl4, Nisch, Nme3, Noc2l, Noc4l, Nol12, Nosip, Noxa1, Npdc1, Npepl1, Nphp4, Nprl2, Nr2f6, Nsun5, Nt5c, Nubp2, Nudt16l1, Nudt22, Nup85,
Ogfod3, Ogfr, Osbpl5, Osbpl7, Otub1, Otud5, Oxld1, P3h1, Pacs2, Pak4, Pam16, Pank4, Paxx, Pced1a, Pcnx3, Pdcd6, Pelp1, Pfkl, Pgap3, Pgp, Phkg2, Phrf1, Pias3, Pick1, Pidd1,
Pigq, Pin1, Pin1rt1, Pip4p1, Pisd, Pkd1, Plec, Plekhj1, Plekhn1, Pmf1, Pmpca, Pnkp, Pnn, Pofut2, Pole, Polg, Polm, Polr1c, Polr2h, Polrmt, Pomgnt1, Pomt1, Pomt2, Ppan, Ppfia3,
Ppil2, Ppp1r12c, Ppp1r16a, Ppp1r35, Ppp1r37, Ppp5c, Ppp6r2, Ppt2, Prkd2, Prkrip1, Prmt7, Prpf3, Prpf31, Prr14, Prr22, Prr3, Psmg3, Psmg4, Ptbp1, Ptcd1, Ptges2, Ptov1, Ptpn23, Pusl1, Pycr2,
Qtrt1, Rab40c, Rab4b, Rab6a, Rabep2, Rabggta, Rabl6, Rad9a, Ranbp1, Ranbp3, Rassf7, Rbck1, Rbm10, Rbm42, Rce1, Rell2, Repin1, Rex1bd, Rexo1, Rfng, Rhbdd3, Rhbdf1, Rhbdl1, Rhot2, Ring1,
Rnf126, Rnf166, Rnf215, Rnf25, Rnf31, Rnps1, Rpl18, Rpp21, Rps6ka4, Rps6kb2, Rpusd1, Rrp1, Rsad1, Safb, Safb2, Sap30bp, Sars2, Sart1, Sbf1, Scaf1, Scamp4, Scap, Scly, Scnm1, Scrib,
Sdf4, Sdhaf1, Sdr39u1, Setd4, Sf3a2, Sfi1, Sfswap, Sfxn5, Sgsh, Sgsm2, Sgsm3, Sgta, Sh2b1, Sh3gl1, Sh3glb2, Sharpin, Sirt6, Sirt7, Siva1, Skic2, Slc12a9, Slc25a28, Slc25a39, Slc26a6, Slc27a5,
Slc35h1, Slc39a13, Slc52a2, Slc66a1, Slc66a2, Slc75a1, Slx4, Smarcd1, Smpd4, Snapc4, Snrnp70, Spata20, Spata33, Spg7, Spns1, Spout1, Sppl2b, Sprn, Spsb3, Srrt, Ssbp4, Ssh3, Stard3, Stk11, Stk11ip,
Stk25, Strn4, Stxbp2, Sugp1, Supt5, Surf2, Surf6, Syce1l, Sympk, Sytl1, Syvn1, Szt2, Taf10, Taf1c, Taf6l, Taok2, Tarbp2, Tatdn2, Taz, Tbc1d10a, Tbc1d10b, Tbcd, Tbl3, Tbrg4, Tcf25,
Tcf3, Tcof1, Tedc1, Telo2, Tent4a, Tepsin, Tesk1, Tfeb, Tfpt, Thap7, Thop1, Timm17b, Timm44, Tjap1, Tmem120b, Tmem129, Tmem134, Tmem138, Tmem161a, Tmem175, Tmem201, Tmem222, Tmem234, Tmem256, Tmem259,
Tmem86b, Tmub2, Tnk2, Tnpo2, Toe1, Tonsl, Top3a, Tor2a, Tpgs1, Tpra1, Trabd, Trappc12, Trappc14, Trappc6a, Trim11, Trim28, Trim3, Trim41, Trmt1, Trmt2a, Trmt61a, Trmu, Trp53i13, Trpm4, Trpt1,
Tsc2, Tsc22d4, Tsen54, Tssc4, Tubgcp2, Tubgcp6, Tut1, Txnrd2, Tyk2, U2af1l4, U2af2, Ubald1, Ubap1l, Ube2j2, Ube2o, Uckl1, Ucp3, Ugp2, Ulk3, Unk, Upf1, Urgcp, Urm1, Usf1, Usp20,
Usp21, Vcpkmt, Vps16, Vps28, Vps33b, Vps4a, Vps9d1, Washc1, Wdr13, Wdr18, Wdr24, Wdr83, Wdr90, Whr1, Wiz, Wrap53, Wrap73, Xab2, Xrcc3, Yap1, Ydjc, Yju2b, Zbtb17, Zbtb48, Zc3h18,
Zc3h3, Zcchc8, Zdhhc8, Zfand2b, Zfp13, Zfp142, Zfp202, Zfp212, Zfp276, Zfp282, Zfp316, Zfp335, Zfp414, Zfp446, Zfp513, Zfp579, Zfp598, Zfp653, Zfp692, Zfp764, Zfp764l1, Zfp787, Zfp865, Zfyve27, Zgpat,
Zmiz2, Zmynd19, Znhit1, Zswim8, Zxdc

Transcription factor: E4f1 (E4F transcription factor 1)
